GO term: glycine decarboxylation via glycine cleavage system
Species: Escherichia coli K-12
Database: Gene Ontology annotations
Description: The chemical reactions and pathways resulting in the breakdown of glycine by oxidative cleavage to carbon dioxide, ammonia, and a methylene group, mediated by enzymes of the glycine cleavage complex.
Identifier: GO:0019464
Parent terms: is a glycine catabolic process
Aspect: biological process
Evidence codes: IBA biological aspect of ancestor; IEA electronic annotation; IMP mutant phenotype; NAS non-traceable author statement

Genes annotated directly (4):
- gcvH (glycine cleavage system H protein): involved in, NAS PMID:8375392; IEA
- gcvP (glycine decarboxylase): involved in, NAS PMID:8375392; IBA; IEA
- lpd (lipoamide dehydrogenase): acts upstream of or within, IMP PMID:2211531 | involved in, NAS PMID:8375392
- gcvT (aminomethyltransferase): involved in, NAS PMID:8375392; IEA

Complexes and other annotated entities (1):
- Glycine cleavage system complex: involved in, NAS PMID:8375392
